abnormal forestomach morphology
Mus musculus, Mouse Genome Informatics, Mammalian Phenotype annotations of single-gene genotypes

any structural anomaly of the distinct rodent non-glandular region of the stomach which is demarcated from the glandular stomach by the limiting ridge (margo plicatus); the forestomach accounts for about 60% (rat) and 70% (mouse) of the stomach volume and receives the esophagus at the cardiac antrum; the wall of the forestomach consists of, from inside to outside, stratified squamous epithelium, the lamina propria (epithelium and lamina propria form the mucosa), the muscularis mucosae, the submucosa, the muscularis interna and externa (inner circular and outer longitudinal layers of smooth muscle), and the serosa

Identifier: MP:0010784
Synonyms: abnormal anterior stomach morphology; abnormal antrum cardiacum morphology; abnormal non-glandular stomach morphology; abnormal proximal stomach morphology; abnormal stomach cardiac antrum morphology; abnormal stomach non-glandular region morphology
Parent terms: is a abnormal stomach morphology
Child terms with annotated genes: small forestomach (1)

Genes whose perturbation gives this phenotype (3):
- Ttc7 (tetratricopeptide repeat domain 7): Ttc7<fsn>/Ttc7<fsn> PMID:1325193
- Kitl (kit ligand): Kitl<Sl>/Kitl<Sl-d> PMID:1325193
- Sqstm1 (sequestosome 1): Sqstm1<em1Kmts>/Sqstm1<+> PMID:37306101

Further genes annotated to more specific terms (1):
Tes
